# Ganglioside GD1b (d18:0/14:0)

Organism: Homo sapiens
Source: Harmonizome dataset HMDB Metabolites of Enzymes
Set type: metabolite
Association: protein-metabolite associations by manual literature curation
Measurement: association by literature curation

Genes (39):
- PIGT (phosphatidylinositol glycan anchor biosynthesis class T)
- PIGW (phosphatidylinositol glycan anchor biosynthesis class W)
- PIGQ (phosphatidylinositol glycan anchor biosynthesis class Q)
- CD1C (CD1c molecule)
- PIGY (phosphatidylinositol glycan anchor biosynthesis class Y)
- NPC2 (NPC intracellular cholesterol transporter 2)
- B3GNT5 (UDP-GlcNAc:betaGal beta-1,3-N-acetylglucosaminyltransferase 5)
- PIGA (phosphatidylinositol glycan anchor biosynthesis class A)
- GLTPD2 (glycolipid transfer protein domain containing 2)
- GPAA1 (glycosylphosphatidylinositol anchor attachment 1)
- GBA2 (glucosylceramidase beta 2)
- PIGK (phosphatidylinositol glycan anchor biosynthesis class K)
- PIGN (phosphatidylinositol glycan anchor biosynthesis class N)
- PIGZ (phosphatidylinositol glycan anchor biosynthesis class Z (Gwada blood group))
- PIGS (phosphatidylinositol glycan anchor biosynthesis class S)
- LBP (lipopolysaccharide binding protein)
- PIGO (phosphatidylinositol glycan anchor biosynthesis class O)
- PIGF (phosphatidylinositol glycan anchor biosynthesis class F)
- PIGU (phosphatidylinositol glycan anchor biosynthesis class U)
- GBGT1 (globoside alpha-1,3-N-acetylgalactosaminyltransferase 1 (FORS blood group))
- CD1B (CD1b molecule)
- CD1A (CD1a molecule)
- PIGX (phosphatidylinositol glycan anchor biosynthesis class X)
- B3GALT5 (beta-1,3-galactosyltransferase 5)
- PIGM (phosphatidylinositol glycan anchor biosynthesis class M)
- PIGH (phosphatidylinositol glycan anchor biosynthesis class H)
- PIGG (phosphatidylinositol glycan anchor biosynthesis class G (EMM blood group))
- PIGL (phosphatidylinositol glycan anchor biosynthesis class L)
- PIGC (phosphatidylinositol glycan anchor biosynthesis class C)
- GLTP (glycolipid transfer protein)
- PIGB (phosphatidylinositol glycan anchor biosynthesis class B)
- PLEKHA8P1 (pleckstrin homology domain containing A8 pseudogene 1)
- CD1D (CD1d molecule)
- CD1E (CD1e molecule)
- GM2A (ganglioside GM2 activator)
- PIGV (phosphatidylinositol glycan anchor biosynthesis class V)
- CPTP (ceramide-1-phosphate transfer protein)
- PLEKHA8 (pleckstrin homology domain containing A8)
- PIGP (phosphatidylinositol glycan anchor biosynthesis class P)

Link: http://www.hmdb.ca/metabolites/HMDB11808
